microRNA set: mmu04720 Long term potentiation
Species: Mus musculus
Database: miEAA, miRWalk Pathways mature

microRNAs (35):
- mmu-let-7b-5p
- mmu-miR-122-5p
- mmu-miR-124-3p
- mmu-mir-132
- mmu-miR-132-3p
- mmu-miR-136-5p
- mmu-mir-137
- mmu-miR-140-5p
- mmu-miR-145a-5p
- mmu-miR-148a-3p
- mmu-miR-148b-3p
- mmu-miR-149-5p
- mmu-miR-152-3p
- mmu-miR-15a-5p
- mmu-miR-17-5p
- mmu-miR-181a-5p
- mmu-miR-190a-5p
- mmu-miR-19b-3p
- mmu-miR-1a-3p
- mmu-miR-219a-5p
- mmu-miR-223-3p
- mmu-miR-24-3p
- mmu-miR-26a-5p
- mmu-miR-297a-5p
- mmu-miR-301b-3p
- mmu-miR-30e-5p
- mmu-miR-324-3p
- mmu-miR-340-5p
- mmu-miR-34b-5p
- mmu-miR-362-5p
- mmu-miR-425-5p
- mmu-miR-541-5p
- mmu-miR-758-3p
- mmu-miR-7b-5p
- mmu-miR-9-5p
